Gene list: VIIIA, left, paravermis
Species: Homo sapiens
Database: Harmonizome dataset Allen Brain Atlas Adult Human Brain Tissue Gene Expression Profiles
Set type: tissue
Association: gene-tissue associations by differential expression of gene across tissues
Measurement: gene expression by microarray

High expression (1641):
DDX39B, ZP1, LINC01089, ZNF142, MOV10L1, RECQL4, DCLRE1B, C1orf162, F2, RPL32P3, ANPEP, CATSPERG, BSDC1, RBFA, TCEA2, TFAP2E, TMEM259, LETM2, PDC, KMT5C, IGLL3P, AFG2B, SYCE2, LINC01530, ANKS6,
ARHGEF10L, TXNRD2, GATAD2B, KDM6B, LAMA5, DRAP1, TLE2, TOB2, LOC283588, SNHG7, RCE1, MIDEAS, WRAP73, CPT1B, SDF4, FLYWCH1, RASSF1, KHDC3L, TMED4, PLCG1, DDX27, DEDD, DCAF15, NPFF, IRF6,
COX19, ACKR1, NR2E3, SRCAP, KANSL1, SFXN3, LOC171391, ABCC10, LOC100133920, EIF2S3, GGA2, SNX15, BAZ2A, GGA1, CDC23, AKR7A2P1, SNAPC2, LOC157562, MASP2, LOC442572, JMJD7-PLA2G4B, B3GALNT2, SCAND2P, RBM14, RBCK1,
UNKL, SRGAP2C, MAP2K3, SSH1, JMJD7, CRYGS, NXPH3, LAT, GNE, CENPM, BAK1, FANCE, TBC1D20, TOR1B, SLC24A5, MCF2L, ADAMTS16, BRD1, TRIM50, MMP21, BARHL2, GNA11, ORAI2, FBXO31, SFI1,
DVL2, PDIA2, DNASE1L2, STX10, PPP6R2, CRIP3, BRME1, RBM25, SLC25A34, INTS11, ZNF8, EGFL8, CSNK1A1, WSCD1, PRDM1, PCBP4, SLX4, ITPKC, PAXX, SOX4, YTHDF1, LAS1L, MTG2, FBXO17, ZSCAN21,
U2SURP, BEST3, HSF4, CROCCP2, SELENOO, CAD, ACP7, LSMEM1, TGM1, SPECC1L, PLGLB2, FAM13A-AS1, ABCC5, EZH2, LEAP2, ORM1, SPMIP10, P3H4, PRKCZ, MLLT6, PPP1R15B, ZNF835, FGF17, POLE, ZNF554,
HDAC6, CARMIL3, LPCAT3, COLGALT1, HDHD5, AP1G2, THAP7-AS1, LINC01560, MUS81, SEC61A1, ATXN2L, CRTC2, ZC3H4, SLC7A5P2, MDGA1, LOC645937, CDK8, MAN1B1, INO80D, SARM1, PIGZ, FOXN3, TRIM72, SETD1B, CATSPER2P1,
CTAG1B, TMEM63C, DNMT1, PTCH1, TARBP2, GMEB1, SEPTIN9, SLC9A5, SF1, SEC22B, CDK11A, COL27A1, SLC15A4, RPL10, TIMM22, EEF2K, C2orf68, HERPUD2, FAM241B, SSU72, EDEM2, PHC2, TRIM52, BANP, ZNF692,
LINC01341, DIDO1, XRRA1, ANKRD6, FXR2, MTCL1, SSH3, STK11, DNAJC17, POGZ, RPS15, MED22, LOC284837, C20orf204, C15orf61, OR9Q1, SPINT1, TRIM7, HEATR4, ZNF205-AS1, NISCH, ARFGEF3, MAML1, PIDD1, SULT1A4,
HILPDA, ADCK5, LOC346329, ILF3, UCKL1, KMT2B, SLC75A1, ZFAND2B, C1orf74, EBF1, KLF11, ATF6B, ALKBH4, MTERF4, CC2D1A, GTF3C2, GON4L, CCDC107, MRNIP, ZBED4, NT5DC2, BAGE, DNMT3B, RRAGD, TLE5,
CTBP2P4, PAGR1, TRMT44, CAPN15, TRIR, ZNF706, SEC14L1, QRICH2, TRIB3, RASSF7, URB2, C11orf68, RDH5, GNRHR2, COQ8B, GRK4, DEGS2, FADS6, BRICD5, SLC27A3, FBXW10B, DGCR8, MGAT4B, PELP1, PLK5,
PRR14, SQSTM1, AIP, LYSMD1, UIMC1, MTHFD1L, FSD2, NUP210, CNOT3, MAP3K6, AP5B1, PPP2R1A, RNF112, H2BW4P, NSFP1, NFYC-AS1, ITGB1BP2, MAMDC4, AKT1, ATP8B2, TULP3, TPCN1, GCN1, CDK9, EMD,
LOC100130285, TSKS, BCL9L, CSK, ZP2, GNPNAT1, PPRC1, SNAI2, ZSCAN22, ZNF202, NUP188, AXIN1, TSLIG3C, CPNE1, ENTR1, PBOV1, LINC02078, RIC3, PCDHGA11, RNF144A, SLC25A42, ELAVL3, ORM2, WDR82, SLC4A5,
VHRT, SLC22A5, IL11, MIGA2, AGFG2, RPL18AP3, OGT, MEN1, RFLNB, NFKBID, ATP2A3, STRC, NIBAN3, GRB7, SUZ12, CEP250, HAUS5, SMC1A, PHF2, STK11IP, MRPL43, SRRT, ZNF524, RSBN1L, CIC,
GFOD2, MKNK1, LIPI, SFPQ, MTMR3, MST1, SNHG12, SLC25A41, ZIC5, C16orf86, ATAD3B, LOC642661, GDF15, CCNJL, ARSJ, CNPY4, LSM14B, CHRNE, ALPI, CATSPERQ, AFG3L1P, GARNL3, CACNG2, FSCN3, CCDC61,
NOC2L, PVR, CRTC1, KCNC1, MLXIP, RETREG3, PDRG1, ZNF630, GLE1, DCAF13P3, RSPO1, VARS2, NAT9, NTF3, NT5C1A, SLC37A1, FAM226A, COL19A1, RBBP4, MCM3AP, AMT, NAALADL1, METTL17, SETD1A, SNHG17,
RGL2, PRPF31, GRAMD1A, GNB3, TYK2, CHKB, PCDHGA2, LOC100288893, TNFRSF25, PCCA, AAAS, SPON2, C2orf42, ABCD4, WDR83, C14orf132, LRRC37BP1, CYP2C18, MXD4, IFNE, RNF122, RSAD1, LYG1, SNRNP40, ZNF335,
KRTCAP3, LOC100132705, EPS8L2, MAF, ZSCAN25, SGCA, ARHGEF39, CNBP, PRSS30P, SMPD4, CIRBP, STAT2, FCSK, PDLIM2, CCDC183, CARD19, IL11RA, ZXDC, LOC728175, ZNF576, NSUN5P2, CCDC22, POPDC2, NPIPB8, SNHG29,
TNPO3, PCBP2, ACSBG2, TLX3, LIG3, ATG2A, SLC35E4, LAMC2, ABCB8, CA1, CXXC1, HNRNPA0, RPL13, H2BW2, MST1P2, NPIPB15, CTBP2, USP27X, COL7A1, GPR174, SLC2A11, PWWP2A, BCL2L1, HDAC8, PPP1R35,
ELL3, CFP, RPP21, REX1BD, PRKRIP1, C8orf58, MRPS5, B4GALNT4, POLG, MARCKS, MROH8, TNFRSF6B, XYLB, H1-10, EXOSC7, INO80, LOC90834, WDR59, STK38, MICAL3, FASTK, FBXO27, SF3B1, BCAT2, TRIM65,
DHDDS, VPS53, SULT1A3, SLC45A1, BCL6, GPLD1, MTCL2, SPTSSA, METTL27, SPRY3, CDK13, CCDC142, ABHD14A, BNIPL, CECR2, S100A7, CNNM3, ADRM1, PCBP3, FOXJ2, MC1R, PAFAH1B3, VASH1, RADIL, CCDC12,
FAM117A, LRCH3, PI4KB, STH, MGRN1, NRXN2, TEKTIP1, PILRB, TAF1C, ZNF767P, CCNL2, MEG3, P2RX4, CSNK1E, POU5F2, DEPP1, DHX16, ODF2, RBP5, NPRL2, FBXL12, PHRF1, PLXNB2, ASPSCR1, SPDYE3,
ETV2, FNBP4, CDC42SE1, TOP6BL, CEP131, RDH13, MAP3K4, HCG27, ZBTB34, GALNT9, PARP16, GIGYF1, RGS11, ALDH1L2, HNRNPUL1, RPP14, MACO1, ZNF586, LAGE3P1, NPIPB4, ST7, LRWD1, FAM156A, ZNF384, ACD,
ALDOC, GTPBP1, INPP5E, PTPN18, HAUS8, PARD6B, NPIPB5, RBM4, SCAP, DUSP10, PSG3, RTL1, HEXD, DGAT1, ZNF318, EXO5, MTPAP, PLAGL2, TMEM81, PPP1R3E, CCNP, PCK2, SULT1A2, ANKZF1, CUL7,
DMPK, COG7, SYNE2, ZNF627, CCHCR1, EMC3-AS1, HARS2, KLHL17, SPATA20, SLC9A8, KCTD2, RNPEP, SAC3D1, SYTL1, UPF1, LOC441728, CCDC88B, CAPN5, CROCC, SCRN2, COMMD5, RPL3, DNMBP, REV3L, KHDC4,
AMMECR1L, PKD2L2, NUDT16L1, INSR, TRIM68, DND1P1, NPEPL1, GPATCH1, PRRT2, RPL13AP20, PPP4C, CTBP1, ANKRD13D, NUP98, DXO, P3H3, CARS2, TBC1D2B, ZNF544, GANAB, KDM8, MKNK2, ZBTB39, BTG1, METTL3,
NR2C2AP, PGS1, ALAS1, TIAM1, CDC34, XRCC1, CNNM4, RPS11, SDHAF1, PLK1, ZNF345, CPAP, FASN, LOC644135, STK10, MOSPD3, ZNF235, NSUN5P1, TCF15, POLDIP3, SPINK6, MICAL2, LOC114224, IFNLR1, ARHGEF19,
NCOA5, CICP26, THUMPD2, FLNB, ZBTB6, DEDD2, FRS3, NCAPH2, TTLL1, ZFAS1, C5orf46, FANCM, DPH7, IL16, GDPD3, FAM131C, PKN2, VPS45, FEM1A, ANKHD1, PPOX, KLHL18, CCNF, SLC2A8, YTHDC1,
CEP170, PKD1P1, PPT2, ASPHD2, ZNF506, GFOD3P, JPH4, IGDCC3, LCOR, ZBTB46, POLH, UNK, ABHD14B, NXF1, AP4B1, CNEP1R1, DOT1L, FGF14, CA9, RBM38, UNC45A, PPARGC1B, POLR1E, WRNIP1, CENATAC,
USP21, TMEM145, HDHD5-AS1, LOC100129616, ACAP1, TRMU, ADAM19, ANKRD18B, RBM10, TXNDC11, WDR91, FDXR, RNF115, SSNA1, KCNK10, KCTD5, ZDHHC5, SMYD4, ATAD3A, PCOLCE, MACROH2A1, RPS6KL1, SS18L1, LINC01000, CLK2,
HPS4, APAF1, WDCP, BBC3, IGHMBP2, ADAM17, SVBP, TMEM229B, NSUN5, METTL22, FBXL22, PYDC1, L1TD1, IP6K2, CDH18, HES7, IFFO2, DUSP5, SEC24A, CCDC28B, NCOA6, LINC00115, EDEM3, SLC25A43, IFITM10,
TOE1, ATG4D, TMCO6, OBSL1, SNRNP48, LY6G5B, TAFAZZIN, HDAC3, TXN2, ABLIM3, ZNF34, TEAD4, MED25, SNORA70, TSC22D3, FANCC, ACTL6B, LOC150776, CRAMP1, FANCD2, RALGDS, AQP3, ABCC8, NAB2, SIRAL2,
PCDHA5, CXXC5, ELP6, CDC25B, NRBP1, ZNF653, RPL22, BIRC5, ESCO1, TNRC6B, PQBP1, AVIL, ZNF566, SGF29, KPNA6, FBXW4P1, ZNF331, CLUH, SLC26A10P, MED26, TMEM25, MAP3K3, POU2F2, PRPF6, KAZN,
CCS, ZNF514, CALML6, UTP6, GPR171, MAGIX, ING4, C1orf35, QTRT1, SH3BP5, LOC730153, CTDSP2, PCDHA1, ZNF23, MYH3, PANK2, SMU1, RAF1, ZFYVE26, CTRL, FBL, RPS6KA4, CCDC93, EP300, NR6A1,
GSDMB, FAAP20, MAP3K12, UQCC4, NUAK2, LOC441722, ZNF573, NXPH4, MORC2-AS1, IPO5P1, NOAZFP, SART1, REC8, WASH2P, ZBTB8A, CASTOR3P, PDCD7, ZNF124, GGT7, ZNF556, SPSB3, IFFO1, RC3H1, AOC2, ATP6V1G2,
PCDHA9, BMS1P20, ZNF490, DAB2IP, GPRC5C, MUTYH, PRSS27, PTCD1, TELO2, ELL, PILRA, H2AC25, AGO2, ABT1, PABPN1, ANKRD23, FLCN, PLD2, RBBP6, ZNF454, NHEJ1, PDZD7, AMER3, HOMER3, GPSM1,
ZCCHC3, RNF40, DUSP12, APOO, TSPAN4, DGKG, KIAA1614, LOC100133315, ZNF747, TRNAU1AP, PIAS4, GCNT1, PRPF3, EMC9, SRGAP2, MEX3A, SLC22A31, CCDC136, JAML, SLC2A14, ICMT-DT, SRCIN1, CCL27, DHX29, IRF1,
TEPSIN, SLC26A5, PYM1, PUS3, USP47, UHRF2, SMDT1, ERCC6L2-AS1, ZDHHC7, ST20-AS1, EMSY, SLC41A3, SPIN3, TRAF2, BICRAL, TNRC6C, PRSS1, ZSCAN23, ZC3H18, METTL14, NFIX, PLEKHH3, NKIRAS2, ZNF784, LOC554206,
CMTM7, LOC649305, PKD1, TBC1D16, MCM8, DENND4C, SHMT2, SLC38A10, ZRSR2, HSCB, RAB26, TRMT2A, HPCAL1, SLC25A44, CNKSR1, ZNF781, PYCARD, WFIKKN2, BAHCC1, GTF3C5, LOC730183, POP1, TTC31, TUBGCP6, FAAP100,
NOXA1, TEX38, ATP23, SKOR1, RPRD1B, FBXL6, EPG5, PPAN-P2RY11, HIRA, MACROH2A2, ARNT, POU5F1, MAML3, PHAF1, PLGLB1, DDX17, AGAP4, BFAR, TBC1D3, ATXN7, SPDYE5, DDB2, TRIM26, GAK, UGCG,
H3-3A, WIPI1, LMBR1L, MTMR14, NEIL1, H2BC5, TOP3A, PKNOX1, IPO9, NRG2, ABTB1, SIAH2, DDX55, PISD, SUSD6, PKN3, WTIP, LZTR1, LINC00615, NELFCD, TMEM39A, SLC1A6, MDC1, NYNRIN, FIGNL2,
SETD6, NOL12, HINFP, STX5, STAG3L2, IRF3, EIF3A, CPLANE1, YEATS2, CSTF2, GYS1, PKN1, DGCR5, TENT4A, SEC31B, TFAM, RNASEH2A, ZNF528, PIAS3, KCNJ12, NDP, LUC7L3, LURAP1L, NFKBIL1, LARP4B,
SVEP1, OBSCN, CBLN3, ELMO3, MYO1C, PPFIA4, SLC39A1, KHK, PRPF38B, C3orf18, UBN1, SPOCD1, OCM2, SPACA6, LOC643201, DRAM2, UNCX, CT47B1, SPEN, MIA, RRN3, DDX11L5, BPTF, DDX19B, TPT1-AS1,
SMARCD2, XKR6, LOC441204, BDH1, FANCA, RXRB, TPM4, BGLAP, SYNGR4, DRICH1, ZFP91, ZNF444, HDAC10, MAST1, ABCA7, BAZ1B, SSPOP, DEPDC5, SOX12, SNAPC4, PPP2R5B, ZNF740, CTNNBIP1, PROCA1, PC,
RPUSD3, PAN2, ADAM11, DELE1, CTC1, GNRH1, TET3, BTD, EEF1D, CDH15, GABPB1-IT1, ZDHHC18, MPHOSPH9, KLC4, PDE9A, LOC202181, USP3, NME6, SLC26A6, KCNK9, LOC644083, VMA12, NT5C3A, DNAH10, RPS5,
ATF1, REL, AKT2, ITFG2, TMEM266, SFMBT1, USP42, TPRA1, HS3ST1, ST7L, ERCC3, KANSL2, SRGAP3, SHMT1, NCOA3, PPM1J, FAM106A, SRRM3, TAB1, MROH1, GRIN2C, LOX, CLEC16A, PGBD3, RNF2,
RNF170, ZIM2, MIIP, LOC100131510, CUL4A, KRT34, NRIP2, SLC9A3-OT1, PCBP1, CENPVL1, DMTF1, CLASRP, THAP11, TBC1D22B, ABCA5, RLF, COL11A2, ZFYVE28, ZNF133, TMEM240, GRWD1, PURG, ZGRF1, BAG6, KLHL22,
FPGS, EEF1G, HEXIM2, MTERF2, NOP53, ZNF148, ZNF785, RPL7A, ORAI3, RPUSD4, JARID2, LIN37, SOCS7, FABP7, CIDEB, CHTF18, DANCR, TAF5, PLEKHO1, RNF216, AFMID, FANCG, ULK3, ARFGAP3, MMP24,
SAMD14, ANKRD39, COL13A1, MPG, PPP1R3F, DCP1A, CATSPER2, KARS1, ZNF337, CACNA1A, LDLR, PTBP2, SYCP2L, TNNC1, PHF20, DKFZP586I1420, ZNF500, ZNF77, LINC01205, DROSHA, LOC100288315, MSANTD2, TMSB15B, FGFRL1, PPP4R3A,
CDIPT, SEMA6C, ABHD16A, RIC1, ST7-OT3, SECISBP2, CT45A3, PCDHGB8P, CSNK2A3, PANX2, IDUA, EIF3D, CHD8, ANAPC2, EIF2B4, ANKMY1, ZNF609, PRSS22, USP4, IGLL1, RYK, LEFTY2, AUP1, PRSS38, LOC100130357,
KCTD6, NSMAF, GLIS1, UBA2, SH2B1, RUMY4, ZNF143, DHX38, ZNF589, B4GALT1, LIPT1, DAND5, FARP2, ENKD1, USP28, RBM15, GJC1, RAD21, ZSWIM3, MLLT10, TBP, IKBKG, ZNF552, SMYD3, OVCA2,
PNPLA2, ANKS3, CDK4, GABPB1-AS1, ZNF551, RBM5, ZNF618, SLC52A2, KCTD11, MAN2C1, SETD2, TRA2A, SEMA4C, COMMD3, FBXW10, HNRNPA1P33, RPL13P5, FAU, OXSR1, RPGR, KPTN, CDC42EP4, SLC44A3, TCF19, ATP7B,
USP44, RRN3P3, SPDYE2B, ERAL1, ZFC3H1, USP39, URI1, RBM8A, DTYMK, ZNF236, ZNF764, ZNF587, POLD1, PCDHGC4, KAT5, SSTR2, CTDNEP1, TUBGCP3, GCHFR, DOK4, RTEL1, VTN, EZH1, BRAT1, ARRB2,
BMP1, ZSWIM1, CBFA2T3, CLK2P1, AQP7, UPP1, MPP3, ZNF343, MPV17L, ZNF212, ZBTB35, MBTD1, PDE3B, PM20D2, PHACTR4, ZNF821, PYGB, FBXL20, PRC1, MAB21L1, CIAO3, B4GALT3, ARAP3, PCDHAC1, ADAMTS13,
ENTR1P2, HCG4, ANKAR, CCDC73, EDF1, ATAD5, FBXO44, VPS72, CCNJ, TUT4, POLD2, TSC2, ACY1, SMNDC1, CAMSAP1, SLC8A2, PSPN, RYR1, SMG1, ZNF76, ERP44, SPTB, SLC33A1, NCAPD3, CSAD,
DHX15, DHPS, LINC00667, NUP35, PRR12, HSD11B2, TNRC18, CCZ1, NANOGP1, PRCD, CFAP53, LOC100133091, TPCN2, SETDB1, PGC, LGALS13, MANBA, AKAP12, PDXDC2P, CYB561D1, GOLGA2P10, STK31, RACK1, RTL5, TRIM3,
AP2A2, NR2F2-AS1, E4F1, SRSF11, SMC5, ZFTRAF1, SMG7, CKMT1A, PRKAB2, FNDC5, POLR2D, NRXN3, GSE1, ZRANB1, FLII, GALNT12, PCIF1, APPL1, EEFSEC, KLF3-AS1, KRABD3, E2F4, WAC, TRPV1, LAMC1,
TPRN, PRAG1, JTB, BRPF1, ECHDC2, FGF9, ZNF300P1, ZNF559, HP1BP3, RAB24, KRT19, DCAF1, PRPF39, ZNF629, FREM1, APRG1, DNAJC12, SPRY2, SP9, CHD9, NUP107, TMUB2, FKBP3, AKAP8L, NPDC1,
DBIL5P, SHF, CYP2R1, FLJ42627, MAD2L2, P3H1, TTC7B, ZNF251, LTA4H, KLHL34, ELF2, FUS, COIL, WDR6, NAA16, GID8, MAP3K14, HNRNPA2B1, C10orf62, TRIM28, HYI, WSCD2, INTS4P2, RAE1, MATCAP1,
TMCO2, DPF3, TMPO, JMJD6, PREB, CPSF1, ACSM1, C3orf62, ZCCHC14, GRM4, SEPTIN7P9, LOC731157, NUP153, ZNF418, ASGR1, EPC1, LOC100289230, IGFBPL1, BCL7A, ZNF792, NOXO1, TEP1, SNRPA, AMY1B, TENT4B,
MACF1, PPIP5K1, NKTR, DGKD, REPIN1, UCK1, SMTN, NEMP1, SCRIB, SFXN2, RALGPS1, POLB, SRSF3, COQ8A, SLC35F4, UAP1, MYL7, MTF2, PMS2, INPP5J, GTPBP2, H2BC15, CCDC59, PMS2P10, IQSEC3P3,
YJU2, DCAF8, WHAMMP3, KDM1A, NUP205, TRIM46, ZNF394, SLC71A3P, KLRG1, KHDRBS1, NT5C, ZGLP1, ALS2, SPTBN4, PHB2, ZNF800, ZNF232, ACVR2B, RBM12, PPP2R2D, PLAC8L1, SURF6, PPP1R37, H3-3B, KDM2B,
JRK, CLSTN3, STUB1, SYF2, KAT8, AFTPH, CHD4, U2AF1L4, KCNJ11, OSGEP, PCGF3, ILF2, ENPP3, ZNF776, EBLN2, OR1F1, UBXN1, CLCN2, POU2F1, ZNF671, STMND1, PLA2R1, CSPP1, XKR7, EHMT1,
PAN3, CDK12, ZP3, LYN, VRK3, KDM4B, RESF1, WRAP53, DCP2, SLC37A3, MGC27345, KATNBL1, ZNF774, NSD1, ECHDC3, NKAPD1, RRN3P1, MRPS34, CENPT, GJB7, NOD1, ZNF660, FLJ45513, AGO4, CCDC18,
CCNL1, CCDC154, CEP68, PRPSAP2, TOR2A, USP19, IGSF9B, CRK, WDR90, ARL17A, WASF3, MAGI1, CCDC85C, SLC9A1, CHAF1B, MUM1, MSMP, EPB41L4A-AS1, SP2, GPR83, GNL3L, WFIKKN1, DNAJC30, ACSF2, DOP1B,
DACT1, TIMM44, SEL1L3, CCDC138, TSLIG3B, ZKSCAN7, INTS10, ZNF398, ASB7, TOP1, RHOT2, PDE4DIP, VPS35L, P2RY11, ANK1, PPIEL
